# abnormal gastrocnemius morphology

Organism: Mus musculus
Source: Mouse Genome Informatics, Mammalian Phenotype annotations of single-gene genotypes

any structural anomaly of the two-headed large muscle of the posterior portion of the lower hindleg, the most superficial of the calf muscles

Genes whose perturbation gives this phenotype (16):
- Meox2 (mesenchyme homeobox 2): Meox2<fla>/Meox2<fla>
- Ttn (titin): Ttn<tm1.1Isrd>/Ttn<tm1.1Isrd> PMID:20855473
- Mtm1 (X-linked myotubular myopathy gene 1): Mtm1<tm1Itl>/Y PMID:22068590
- Ret (ret proto-oncogene): Ret<tm2.1Heno>/Ret<tm2.1Heno> PMID:18305247; Ret<tm1Heno>/Ret<tm1Heno> PMID:18305247
- Myoz1 (myozenin 1): Myoz1<tm1Eno>/Myoz1<tm1Eno> PMID:18846255
- Hottip (Hoxa distal transcript antisense RNA): Hottip<tm1Vlcg>/Hottip<tm1Vlcg> PMID:25909911
- Lmna (lamin A): Lmna<tm1Gbon>/Lmna<tm1Gbon> PMID:15548545
- Cd163 (CD163 antigen): Cd163<tm1(KOMP)Vlcg>/Cd163<tm1(KOMP)Vlcg> PMID:26242746
- Zfp106 (zinc finger protein 106): Zfp106<tm1a(KOMP)Wtsi>/Zfp106<tm1a(KOMP)Wtsi> PMID:26604141
- Capn3 (calpain 3): Capn3<Gt(OST141731)Lex>/Capn3<Gt(OST141731)Lex> PMID:15138196
- Cmya5 (cardiomyopathy associated 5): Cmya5<tm1Cap>/Cmya5<tm1Cap> PMID:34037836
- Ano5 (anoctamin 5): Ano5<tm1Lrk>/Ano5<tm1Lrk> PMID:26911675
- Fst (follistatin): Fst<tm1Zuk>/Fst<+> PMID:20810712
- Emd (emerin): Emd<tm1.1Stw>/Y PMID:16403804
- Dhtkd1 (dehydrogenase E1 and transketolase domain containing 1): Dhtkd1<tm1Mmgu>/Dhtkd1<tm1Mmgu> PMID:32169121
- Sacs (sacsin): Sacs<tm2Bebr>/Sacs<tm2Bebr> PMID:25260547

Further genes annotated to more specific terms (12):
Hacd1, Inhba, Lncpint, Mstn, Plin1, Ppargc1a, Selenon, Sgcb, Slc4a4, Stim1, Syisl, Tmem182

Identifier: MP:0003082
Parent terms: is a abnormal limb muscle morphology
Child terms with annotated genes: abnormal gastrocnemius weight (18)
